# DIPHENYL BORINIC ACID

Organism: Homo sapiens
Source: Probes & Drugs

Targets (5):
- ORAI1 (ORAI calcium release-activated calcium modulator 1): cellular pActivity 5.04
- ORAI2 (ORAI calcium release-activated calcium modulator 2): cellular pActivity 5.04
- ORAI3 (ORAI calcium release-activated calcium modulator 3): cellular pActivity 5.04
- PCSK9 (proprotein convertase subtilisin/kexin type 9): biochemical pActivity 4.52
- TRPV6 (transient receptor potential cation channel subfamily V member 6): cellular pActivity 4.61
